Organism: Homo sapiens
Source: Probes & Drugs

Targets (27):
- CACNB2 (calcium voltage-gated channel auxiliary subunit beta 2): blocker
- CACNA2D3 (calcium voltage-gated channel auxiliary subunit alpha2delta 3): inhibitor
- CACNG1 (calcium voltage-gated channel auxiliary subunit gamma 1): inhibitor
- CACNG7 (calcium voltage-gated channel auxiliary subunit gamma 7): inhibitor
- CACNA2D4 (calcium voltage-gated channel auxiliary subunit alpha2delta 4): inhibitor
- CACNA1B (calcium voltage-gated channel subunit alpha1 B): inhibitor
- CACNA1D (calcium voltage-gated channel subunit alpha1 D): blocker
- CACNG5 (calcium voltage-gated channel auxiliary subunit gamma 5): inhibitor
- CACNA1F (calcium voltage-gated channel subunit alpha1 F): blocker
- CACNA1S (calcium voltage-gated channel subunit alpha1 S): blocker
- CACNA1C (calcium voltage-gated channel subunit alpha1 C): blocker
- ABCB1 (ATP binding cassette subfamily B member 1): cellular pActivity 4.76
- CACNA1A (calcium voltage-gated channel subunit alpha1 A): inhibitor
- CACNA1G (calcium voltage-gated channel subunit alpha1 G): inhibitor
- CACNB1 (calcium voltage-gated channel auxiliary subunit beta 1): blocker
- CACNA2D1 (calcium voltage-gated channel auxiliary subunit alpha2delta 1): inhibitor
- CACNG6 (calcium voltage-gated channel auxiliary subunit gamma 6): inhibitor
- CACNB4 (calcium voltage-gated channel auxiliary subunit beta 4): blocker
- CACNB3 (calcium voltage-gated channel auxiliary subunit beta 3): blocker
- CACNA1E (calcium voltage-gated channel subunit alpha1 E): inhibitor
- CACNG4 (calcium voltage-gated channel auxiliary subunit gamma 4): inhibitor
- CACNG8 (calcium voltage-gated channel auxiliary subunit gamma 8): inhibitor
- CACNA1H (calcium voltage-gated channel subunit alpha1 H): blocker, inhibitor; biochemical pActivity 6.4
- CACNA2D2 (calcium voltage-gated channel auxiliary subunit alpha2delta 2): inhibitor
- CACNG2 (calcium voltage-gated channel auxiliary subunit gamma 2): inhibitor
- CACNG3 (calcium voltage-gated channel auxiliary subunit gamma 3): inhibitor
- CACNA1I (calcium voltage-gated channel subunit alpha1 I): inhibitor

Compound: EFONIDIPINE
